LRBA (Homo sapiens): relations recorded in curated interaction databases

LRBA interacts with AATK (IntAct/BioGRID) [PMID 35384245]; ABL1 (IntAct) [PMID 17474147]; ADRM1 (BioGRID) [PMID 35831314]; AFG2B (BioGRID) [PMID 33961781]; AGR2 (BioGRID) [PMID 30575818]; ALK (IntAct/BioGRID) [PMID 35384245]; ANKRD55 (BioGRID) [PMID 31620119]; APOA1 (IntAct) [PMID 33845483]; ARF4 (BioGRID) [PMID 35844135]; ARL1 (BioGRID) [PMID 35844135]; ARL10 (BioGRID) [PMID 35844135]; ARL8B (BioGRID) [PMID 35844135]; ATF2 (BIND) [PMID 15546613]; ATG9A (BioGRID) [PMID 34369648]; B3GAT1 (BioGRID) [PMID 34079125]; BAG3 (BioGRID) [PMID 23824909]; BCAR1 (BioGRID) [PMID 33001583]; BET1 (IntAct/BioGRID) [PMID 29568061]; C3orf18 (BioGRID) [PMID 33961781]; CAST (BioGRID) [PMID 22863883]; CAV1 (BioGRID) [PMID 34079125]; CCAR2 (BioGRID) [PMID 35831314]; CCNF (BioGRID) [PMID 36114006]; CD274 (BioGRID) [PMID 32941674]; CD70 (BioGRID) [PMID 33961781].
LRBA interacts with CFTR (IntAct/BioGRID) [PMID 26618866, 36012204]; CHUK (BIND) [PMID 15494311]; CLTC (BioGRID) [PMID 35831314]; COMTD1 (BioGRID) [PMID 33961781]; COPS5 (BioGRID) [PMID 31950832]; CT55 (IntAct/BioGRID) [PMID 26186194, 28514442, 33961781]; CTLA4 (IntAct/DIP/BioGRID) [PMID 26206937, 33961781]; CUL4A (BioGRID) [PMID 32235678]; CYB5B (BioGRID) [PMID 33961781]; CYP2J2 (BioGRID) [PMID 33961781]; D2HGDH (BioGRID) [PMID 33961781]; DCAF11 (BioGRID) [PMID 22863883]; DENND6A (BioGRID) [PMID 34079125]; DIRAS3 (BioGRID) [PMID 34079125]; DLK2 (IntAct/BioGRID) [PMID 28514442]; DNAJB6 (BioGRID) [PMID 33961781]; DYRK1A (BioGRID) [PMID 31024071]; E2F1 (BIND) [PMID 11799067]; E2F4 (BIND) [PMID 10766737, 11799067, 15525513, 15782160]; EBAG9 (BioGRID) [PMID 34079125]; EEA1 (IntAct/BioGRID) [PMID 29568061]; EFNA4 (BioGRID) [PMID 33961781]; EIF4G1 (BioGRID) [PMID 35831314]; ELOVL5 (BioGRID) [PMID 34079125]; EP300 (BIND) [PMID 15315758, 15494311].
LRBA interacts with EPHA1 (IntAct/BioGRID) [PMID 28514442, 33961781]; EPHA5 (IntAct/BioGRID) [PMID 35384245]; EPHA7 (IntAct/BioGRID) [PMID 35384245]; EPHB2 (IntAct/BioGRID) [PMID 35384245]; EZR (IntAct/BioGRID) [PMID 29568061]; FAAP20 (BioGRID) [PMID 33961781]; FAM124A (BioGRID) [PMID 33961781]; FGFR1 (IntAct/BioGRID) [PMID 35384245]; FGFR4 (IntAct/BioGRID) [PMID 35384245]; FHIP2A (IntAct/BioGRID) [PMID 34882091]; FN1 (IntAct/BioGRID) [PMID 19738201]; FYN (IntAct) [PMID 17474147]; GBF1 (BioGRID) [PMID 31519766]; GJA1 (BioGRID) [PMID 34079125]; GJD3 (BioGRID) [PMID 34079125]; GPR17 (BioGRID) [PMID 33961781]; GYPA (BioGRID) [PMID 33961781]; GYPB (IntAct/BioGRID) [PMID 28514442, 33961781]; H2AP (BioGRID) [PMID 33961781]; H3-3A (BIND) [PMID 15616580]; H3-3B (BIND) [PMID 15616580]; H3-4 (BIND) [PMID 15494311]; H3-7 (BioGRID) [PMID 30021884]; H3C13 (IntAct) [PMID 30021884]; H3C14 (IntAct) [PMID 30021884].
LRBA interacts with H3C15 (IntAct) [PMID 30021884]; H4C1 (BIND) [PMID 15616580]; H4C11 (BIND) [PMID 15616580]; H4C12 (BIND) [PMID 15616580]; H4C13 (BIND) [PMID 15616580]; H4C14 (BIND) [PMID 15616580]; H4C15 (BIND) [PMID 15616580]; H4C16 (BIND) [PMID 15616580]; H4C2 (BIND) [PMID 15616580]; H4C3 (BIND) [PMID 15616580]; H4C4 (BIND) [PMID 15616580]; H4C5 (BIND) [PMID 15616580]; H4C6 (BIND) [PMID 15616580]; H4C8 (BIND) [PMID 15616580]; H4C9 (BIND) [PMID 15616580]; HDAC1 (BioGRID) [PMID 34709266]; HDAC2 (BioGRID) [PMID 30737378]; HDAC3 (BIND) [PMID 15494311]; HNRNPL (BioGRID) [PMID 28611215]; HRAS (BioGRID) [PMID 30639242]; HS2ST1 (BioGRID) [PMID 33961781]; HSPA13 (IntAct) [PMID 35914814]; IFITM1 (BioGRID) [PMID 34709727]; IFITM3 (BioGRID) [PMID 34709727]; IKBKB (BIND) [PMID 15494311].
LRBA interacts with INPPL1 (BioGRID) [PMID 22863883]; INSYN2A (IntAct/BioGRID) [PMID 28514442, 33961781]; IRF3 (BIND) [PMID 15315758, 15502848]; JUN (BIND) [PMID 15546613]; KCNE3 (BioGRID) [PMID 33961781]; KCNK3 (IntAct) [PMID 36012204]; KDM1A (BioGRID) [PMID 34709266]; KIF15 (BioGRID) [PMID 22863883]; LAMP1 (IntAct/BioGRID) [PMID 29568061, 34079125]; LAMP2 (BioGRID) [PMID 34079125]; LAMP3 (BioGRID) [PMID 34079125]; LAMTOR1 (BioGRID) [PMID 34079125]; LRRC17 (BioGRID) [PMID 33961781]; LRRK2 (IntAct) [PMID 31046837]; MACF1 (BioGRID) [PMID 35831314]; MAP1LC3B (BioGRID) [PMID 31006538]; MBD1 (BIND) [PMID 14633992]; MBD2 (BIND) [PMID 14633992]; MECP2 (BIND) [PMID 14633992]; MED4 (IntAct/BioGRID) [PMID 25281560]; MLF2 (BioGRID) [PMID 22863883]; MOV10 (BioGRID) [PMID 22658674]; NAA40 (BioGRID) [PMID 33916271]; NCOR2 (BIND) [PMID 15494311]; NCR3LG1 (IntAct/BioGRID) [PMID 28514442, 33961781].
LRBA interacts with NFKB1 (BIND) [PMID 15494311]; NOTCH1 (IntAct/BioGRID) [PMID 23022380]; NPAS1 (BioGRID) [PMID 33961781]; NR2C2 (BioGRID) [PMID 30463901]; NRBP1 (BioGRID) [PMID 35831314]; NTRK1 (IntAct/BioGRID) [PMID 35384245]; NTRK2 (IntAct/BioGRID) [PMID 35384245]; NTRK3 (IntAct/BioGRID) [PMID 35384245]; OCIAD1 (BioGRID) [PMID 33961781]; PARP16 (BioGRID) [PMID 26186194]; PDGFRB (IntAct/BioGRID) [PMID 35384245]; PHF21A (BioGRID) [PMID 34709266]; PLEKHA4 (BioGRID) [PMID 31091453]; PLEKHG7 (BioGRID) [PMID 33961781]; POLR2A (BIND) [PMID 15494311]; PPM1M (BioGRID) [PMID 33961781]; PRKN (BioGRID) [PMID 35256949]; PURA (BioGRID) [PMID 35831314]; PVR (IntAct/BioGRID) [PMID 28514442, 33961781]; RAB11A (BioGRID) [PMID 34079125, 37232246]; RAB25 (BioGRID) [PMID 37232246]; RAB4A (BioGRID) [PMID 34079125, 37232246]; RAB5A (BioGRID) [PMID 34079125]; RAB7A (BioGRID) [PMID 34432599]; RAB9A (IntAct/BioGRID) [PMID 29568061, 34079125].
LRBA interacts with RAC1 (BioGRID) [PMID 31871319]; RAC3 (BioGRID) [PMID 31871319]; RBL2 (BIND) [PMID 10766737, 15525513]; RCOR1 (BioGRID) [PMID 34709266]; RD3 (IntAct/BioGRID) [PMID 26186194, 28514442, 33961781]; RELA (BIND) [PMID 15315758, 15494311]; RHOD (BioGRID) [PMID 31871319]; RHOG (BioGRID) [PMID 31871319]; RHOH (BioGRID) [PMID 31871319]; RIC3 (IntAct/BioGRID) [PMID 26186194, 28514442, 33961781]; RIGI (BioGRID) [PMID 32513696]; RIPK4 (IntAct/BioGRID) [PMID 26972000]; RND2 (BioGRID) [PMID 31871319]; RNF43 (BioGRID) [PMID 34702444]; RNH1 (BioGRID) [PMID 35831314]; SEMA4C (BioGRID) [PMID 33961781]; SFSWAP (BioGRID) [PMID 35831314]; SLC1A1 (BioGRID) [PMID 33961781]; SLC27A4 (BioGRID) [PMID 33961781]; STIP1 (BioGRID) [PMID 33239621]; STX6 (BioGRID) [PMID 34079125]; STX7 (BioGRID) [PMID 34079125]; STYK1 (IntAct/BioGRID) [PMID 35384245]; SULT1C4 (BioGRID) [PMID 33961781]; TFRC (BioGRID) [PMID 34709727].
LRBA interacts with TGFA (BioGRID) [PMID 33961781]; TGM2 (BioGRID) [PMID 35831314]; TGOLN2 (IntAct/BioGRID) [PMID 29568061]; TIPARP (BioGRID) [PMID 35439318]; TMEM126A (BioGRID) [PMID 33961781]; TMEM17 (IntAct/BioGRID) [PMID 26638075]; TMEM216 (IntAct/BioGRID) [PMID 26638075]; TMEM52B (BioGRID) [PMID 26186194]; TMT1A (BioGRID) [PMID 34079125]; TOP3B (BioGRID) [PMID 35748872]; TRIM25 (BioGRID) [PMID 29117863]; TRIM28 (BioGRID) [PMID 29955894]; TRIM67 (BioGRID) [PMID 36215168]; TUSC2 (IntAct/BioGRID) [PMID 17353931]; TYROBP (BioGRID) [PMID 33961781]; USP7 (BioGRID) [PMID 36243803]; VCP (BioGRID) [PMID 22863883]; VIRMA (BioGRID) [PMID 29507755]; YWHAE (BioGRID) [PMID 35831314]; YWHAG (BioGRID) [PMID 35831314]; YWHAH (BioGRID) [PMID 35831314]; YWHAQ (BioGRID) [PMID 35831314]; ZDHHC5 (IntAct) [PMID 31402609]; ZFPL1 (BioGRID) [PMID 34079125]; ZNF444 (BioGRID) [PMID 33961781].
LRBA interacts with ZNF750 (BioGRID) [PMID 25228645]; ZRANB1 (BioGRID) [PMID 35944360].